# GOBP_IMMUNE_RESPONSE

Organism: Homo sapiens
Source: MSigDB 2026.2.Hs, GO biological process

immune response

Members (1944):
FCHO1, TRIM43, CCR5, CCL14, HHLA2, IKBKG, OAS3, IFI44L, C9, FCGR2C, LYN, KIR2DL2, NQO1, CLEC2B, NKG7, PSMD11, INPPL1, TRIM13, CRISP3, IGLV6-57, CYSLTR2, IFI44, NOP53, IGLV3-25, APP,
PUM2, CARD10, CXCL12, PSMD8, RFPL1, C1QB, BCAR1, NMI, PRKAA1, CRIPTO, ORM1, NECTIN1, IL17RC, IFI27, WNT5A, H2BC8, ITGAM, EIF2B4, CD6, CCL25, KAT2A, BRCC3, IGHV3-43, DRD2, PIK3R5,
TRIM54, TICAM2, ANXA3, IL17RE, TRIM65, CCL7, KCNK13, PMS2, OSM, ADCY7, KMT2A, MIR210, CNOT7, MID2, C2, GPR32P1, AP1G1, CD79A, ORM2, IGKV1D-17, TRIM34, DEFB118, DEFB4A, APPL1, TRAF6,
IL38, CLU, LFNG, CLEC4F, RPSA, RAG1, NFKBIZ, IGLV4-60, NOTCH2, FCRL5, DHX9, THBS1, MEFV, PNP, CD300LD, MSH2, SRPK2, H2BC12L, OPRD1, IL5, CRIP1, IGKV1-16, ITCH, CLCF1, IL21,
PIANP, MOG, IFNA8, WFDC10B, CRACR2A, HERC6, CSF2RB, DDRGK1, CD69, CCL23, IGKV5-2, PSMB4, IL27, C1QA, CCL5, AQP4, BMP6, DEFB108A, NMB, IGLV8-61, ADRM1, IL6R, SH2D1B, IGLV1-36, C6,
CFHR3, BCL6, RAET1E, PDE4D, CD46, TCF12, DEFB103A, BIRC2, IGHV1-69-2, ULBP1, ZNF683, C1QBP, ANKHD1, CREBBP, MS4A2, VAV2, TXK, TLR8, CX3CL1, WFDC11, MADCAM1, IGKV1D-13, IFNGR2, STAT4, CD58,
IGHV4-61, CD74, APOBEC3A, TFRC, DENND1B, CUEDC2, LILRA6, SHLD3, SLC26A6, AZGP1, DEFB112, TARBP2, TRIM62, IGHD, PIK3CG, IRF2, RNASE4, EBI3, IL36B, MYD88, TRIML1, DOCK11, COLEC12, TRBV12-3, CAMK2A,
STXBP1, DEFB132, SKAP1, H2BC10, MIF, MEN1, BST2, LTA, IL1R2, RAG2, CPTP, WFDC5, IFNK, IL17RA, DEFA1B, CXCR3, CARD11, REG3A, SLA2, AP3B1, VAMP7, FCN3, THY1, PTPRC, S100A8,
TRAF3, TRIML2, TRGV3, ECSIT, XIAP, CEACAM1, RIF1, XCL2, ZDHHC9, ENTPD7, EIF2AK4, CRP, TAX1BP1, CALM1, USP29, IRF5, PLPP4, VAMP8, CTSG, F2RL1, TRAV38-2DV8, LRP8, UBE2L6, IGKV1D-42, SLC39A6,
CCL3, SASH3, HAVCR2, TRIM27, SH2B2, ITGB2, IL1R1, IGKV1D-39, PLD3, YTHDF3, VSIR, PYCARD, BTN2A2, RFPL2, SMARCA5, LY9, MIR4691, CST9LP1, CIITA, CD27, IGLV5-45, TOR2A, CST7, IL16, FASLG,
HMGB1, FBXO38, PSMC3, LATS2, CCR9, IGHV4-28, CD300E, IL18RAP, UFL1, CCL13, ASCL2, HLA-DRB5, YWHAG, WFDC12, KHDRBS1, PRKAR1A, TRIM40, UBR2, H2BC5, IGHV1-3, LCN2, HERC5, IGHV1-24, MICA, MAP2K4,
KLRC3, LAPTM5, MORC3, SPG21, BECN1, CD8A, IL36A, KLRC2, IGLV7-46, RASGRP4, KLHL6, CALCOCO2, NOD1, DEFB106B, IFITM3, DCD, PIK3CA, IGLV1-40, FCRLA, PTGDR2, LAT, IGHV3-21, SPSB3, USP10, DUOX1,
CGAS, RGCC, PYDC5, IGHV3-7, IGHV3-20, AARS2, RHBDF2, EXOSC3, IL17C, RAP1GAP, CD24, PYHIN1, CDC37, PRTN3, IL36RN, IGSF6, CAMP, CASR, IFNA1, AGER, GFI1, FGB, TRAV19, TRIM61, IL15,
COL3A1, EIF2AK2, S100A13, BTN1A1, GZMK, PGC, TLR4, IGLV3-21, HAMP, FCGR3B, NECTIN4, YWHAZ, IGKV2D-26, KLRC1, PIK3R3, IFNA2, PHF14, PLSCR2, CFHR1, SKP2, CXCL2, PF4V1, PSMB1, CCL21, RNF8,
GATA2, USP15, PIKFYVE, TTC4, ADAM10, CLEC4G, MIR758, TNFAIP3, C4A, RPS6KA3, NR1H4, PLA2G2D, CCL17, UMOD, IL20, MIR34A, SCN11A, SYK, CD19, LILRB4, IGHV2-26, PLA2G6, PSMB6, ANG, DEFB133,
TRIM28, IGHV1-69D, CCL4, LRRC15, FCER2, HLA-DMA, ROMO1, SH2D1A, IL3, PAK3, IGLV1-51, TRBV7-9, PRKD1, TRIM51G, OASL, CACTIN, LGALS9B, NCR3, RAET1L, IL18, IFNA17, GBP1, PRSS2, WFDC13, GPR31,
IFIT2, IGKC, PRNP, MRGPRX2, UBL7, IGHV5-51, FBXL2, ULBP2, EPRS1, TYRO3, NPFF, CD68, TNFSF9, CCR6, CD3E, FCER1A, SEC14L1, CFH, TRAV38-1, ETS1, H2BC6, LAIR1, HLA-B, RNF115, IFIT5,
TAOK3, LCK, CADM1, TRIM49C, FCGR1BP, LYST, NUB1, TREML1, TNFSF13, KIR3DS1, EDA, LTB4R, APLN, PAK1, CALHM6, BPIFB3, GPATCH3, LY86, TRIM26, PRKCQ, PARP3, ABHD17A, SLC22A13, EMP2, CLEC7A,
LYZ, IGKV1D-8, PRKCZ, CXCL3, IL33R, TRAV18, CCR3, KIR2DL5B, SENP7, MFNG, PIGR, PSMD1, NEK7, APOA4, MAPKAPK3, TRAV29DV5, ERAP1, MPEG1, RORC, ZNRF4, NLRP10, MIR17, NLRC3, EZR, GAB2,
IFIT1, UBE2W, IGLV5-37, USP17L2, PUM1, LY75, IGLV1-50, CD200R1, CCL27, PSMA6, IGKV1-37, CCL18, BTNL8, MIR200B, CD4, TUBB4B, CD80, SANBR, PTAFR, NECTIN2, TENM1, SLAMF9, H2BC19P, TRIM55, TNIP3,
DNASE1, DEFB115, IL1RAP, TUBB, DEFB107A, IGHG4, BCL2, PIK3R2, UBD, IFNL1, DEFB116, APOA2, CCDC92, SAMHD1, CXCR2, CERT1, NCKAP1L, BACH2, SEMA4D, POLR3C, ELANE, ENPP3, IL10RB, PRDM16, CD209,
RNF34, HFE, SLAMF8, PRKCE, KCNN4, HMGB2, RNF168, FGR, IGLL5, CXCL13, REG1A, FPR1, GPR15LG, KAT5, PML, TRIM32, CD276, IGLV5-48, IRF4, EIF2B1, IGHG2, SHMT2, PRMT5, CHUK, FCGRT,
NCK1, MIR140, IGHV4-59, H2BC13, RAPGEF4, STAT1, RNF185, IL12A, NFKB1, CLEC2D, IFIT3, TIRAP, DEFB130A, NPY, HLA-DOB, DOCK2, PSMC2, TAC1, ACKR3, ATAD3A, GPR183, INPP5D, CD96, TMEM120A, TNFRSF14,
ZC3HAV1, IL2RA, TRIM73, RBM14, SIPA1, NCF1, CD180, SNAP23, SELENOS, FOXP1, TLR1, OTUD7B, MIR200C, STX11, MDK, CD7, TF, RORA, SMPDL3A, IL40, IGLV2-33, CSNK1A1, APOL1, RAB2B, PLA2G5,
VTCN1, CD5L, CLEC5A, DEFA5, MARCHF8, RFPL3, PTPN6, KLK3, IGHV4-4, MFHAS1, PRKDC, CD36, TRIM74, BMX, IFNAR2, WFDC2, IGHV7-4-1, GSN, IGHV3-64, MIR149, H2BC15, PLD2, DEFB131A, FUT7, TRIM64B,
TNIP1, KLRK1, ICAM3, F2, CD1D, EDN1, CLDN2, PYDC1, REG1B, BTRC, XBP1, DCST1, IGLV3-10, CSF1R, APOBEC3F, MAP4K2, PSMB9, EIF2B3, SYNCRIP, RAC2, SMIM30, OR6A2, SMPDL3B, SEMG1, H2BC7,
MTOR, PIM1, IFITM2, FERRY3, CLPB, LGALS3, HSPD1, GP2, CXCL9, CCR4, TNIP2, CNIH1, IGLC6, NINJ1, NLRX1, ITK, APOE, HLA-DMB, USP5, ISG15, B2M, TREM2, CYBB, CARD9, ADM,
GNL1, ALOX5, PCBP2, SPNS2, GPR108, MARCHF5, RAPGEF3, IL17B, CLEC2A, DGKZ, BCL6B, TNFSF8, FFAR3, CEACAM8, RARA, CD300LB, BCL10, MAVS, XCL1, TLR7, DAPK3, CEBPG, IL4I1, IGKV1D-43, NLRP2B,
ARL8B, RPS19, CBLB, MAPK8, H2BC12, GTPBP1, IL36G, GATA1, STX7, CD84, METTL3, KLRB1, RNASE3, TICAM1, RBCK1, SPHK2, MUC7, RAB17, FCN1, RPL39, TLR6, PLSCR1, DLL1, MS4A1, NR1H3,
CARD8, KRT16, CD226, IGKV4-1, BLOC1S6, SMURF2, EPX, TP53BP1, SUSD4, PRG3, VPREB1, PIK3R1, PRAM1, ICAM1, HEXIM1, IPO5, KIR2DS5, RAB29, SHLD2, SIRPA, TRAV9-1, TRDV3, UBE2K, OAS1, DHX36,
ZDHHC4, CXCL16, YES1, DPP8, GBP4, IFI6, IGKV2-24, C1S, HK1, IGKV1-13, IGHV3-16, KDM6B, AKT1, TRIM14, BTNL3, N4BP1, FURIN, SNCA, EIF2B2, AHR, MAPK10, GBP7, DEFA6, FCMR, LATS1,
CD2, BANF1, BAX, TNFSF11, LEF1, IGHV3-72, FCRL6, PSME1, TBKBP1, PSMD13, IGHV2-5, TRAV16, WFDC3, NOD2, FES, PSMC5, S100A14, MYO1F, FAM120A, F12, C4BPB, SLC19A1, DDX60, COLEC11, UBE2N,
PRKCB, BTN3A1, KCNK6, FOXJ1, CFI, IGHV3-11, USP27X, INAVA, IGKV3D-7, HSPA8, TRIM11, MIR21, EPG5, USP38, IFNW1, TNFRSF1B, C4BPA, PSMB5, A2M, NR4A3, PTK2B, OTOP1, SP2, PIK3CB, AZU1,
DEFB126, ADAMTS13, CD33, TRIM63, ZCCHC3, MAP3K1, KAAG1, ASS1, IGLV3-1, CD3D, IGHV3-64D, KLHL22, IGLL1, ZNFX1, MARCHF1, SEM1, TRIM15, SECTM1, SPPL2A, TAP1, MLH1, TRAF3IP3, DOCK10, PQBP1, DEFB136,
FBN1, EGFR, SLC46A2, GSDMB, GRP, ZDHHC11, LY96, CCR1, EXOSC9, CFB, SLAMF7, SLC30A8, ADAR, TRAV9-2, TRIM77, TRIM72, TRIM22, GALP, IGKV2-28, IFNB1, SOCS3, ENPP2, MASP2, PGLYRP3, SERPINB4,
GDI1, STAT2, FYN, MIR136, AIM2, IRAK3, DNAJA3, NOTCH1, PKHD1L1, TRIM49B, TFEB, SP100, IGHV5-10-1, SERPING1, SIVA1, TLR9, GATA6, GRAMD4, WAS, C7, CYBA, LTF, IGHG1, AURKB, TREX1,
IFNL2, TRAV40, CD59, CD70, RNF220, IL9, PXDN, PLEC, CXCL1, KRT1, CCL22, LILRA5, POLR3G, SCART1, IGHV8-51-1, PTPN1, MNDA, USP25, TRAV2, PRKAR2B, IGLV4-3, TRIM75, CST3, TRGC1, MASP1,
H2BC21, NR1H2, RFPL4A, DHX16, FCRL1, MAP3K7, ZBTB46, IGHV3-53, TREM1, BPIFA1, IGKV1-12, TLR5, HDAC6, DEFA4, DEFB104A, IL17F, IFNG, KNG1, IGLV2-8, PECAM1, CDH17, PLA2G3, DDX39A, SMAD3, IGLV3-22,
STX4, HMGN2, RBM47, CCR10, MBP, IL2RB, IGKV2D-28, IKBKE, YWHAE, SPINK5, DEFB105A, PLCG1, PGLYRP4, GARIN5A, POU2F2, IL6ST, PNMA1, CYRIB, DAB2IP, IL19, RNASE6, CEACAM21, IKBKB, RNASET2, IGHV3-23,
PHB2, C5AR1, ITGAL, DDX21, H2BC17, TRIM6, LIF, LILRB2, LEP, GPR65, TCIM, RFTN1, VTN, CFD, IGLV9-49, RELA, CST9, LIME1, IGLV2-18, IGKV1D-33, CD207, GCSAM, TNFSF4, TBX21, CHST4,
FPR3, VNN1, HDAC4, IFNA16, MBL2, IL13, IFIH1, FKBP1A, FCN2, RIOK3, OTULIN, C3AR1, IGLV7-43, TRIM7, PCYT1A, CXCL6, CR1L, REL, PLEKHM2, MSRB1, IFNAR1, TRAC, TIGIT, CX3CR1, CFHR2,
MIR105-1, OAS2, CTSL, ATG12, MARCHF2, FADD, KLRC4-KLRK1, NPY5R, PSMD12, STXBP2, TGFBR3, LGALS1, IGHV7-81, IL23R, SLC7A5, TRIM39, TRIM17, PSMB8, TRIM69, TRIM21, TRAV3, ARG1, IGHV1-69, CD300LF, SMAD6,
H2BC14, PIK3R6, IGHV3-73, PHB1, KIR2DS4, MIR520E, CXCR5, CCL20, DUSP22, IL10, FYB2, IGKV2D-30, PSMD2, RTKN2, XCR1, TNFRSF4, APCS, BIRC3, NMU, CD164, STATH, SLC22A5, UNC13D, PCK1, CD244,
BTK, IGHV3-15, DDX41, CD86, IL21R, CD47, CLEC4D, IGHV6-1, ANKRD17, AZI2, IGHM, NFIL3, IGHA2, LACC1, IGKV6D-41, RASGRP1, ENDOU, RPL30, MIR520B, CD8B, FZD5, HLA-H, TNFSF12, HTN1, RTN4,
CXCR4, PRKCH, ACOD1, MEF2C, THEMIS, LTBR, RAP1A, PSEN1, FOXP3, IL17A, IGLV4-69, CD300H, MICB, MC5R, ICOS, ZNRF1, TRPM4, RNF170, IGHV1-18, GP6, STAP1, VAV1, TGFB2, KIR2DS1, IGLV2-14,
DEFB123, BSPRY, GNAI1, UAP1, IFNA4, LILRA2, TREML4, IL26, POMC, ERMAP, SERPINB9, SPI1, STXBP3, PGLYRP2, PSMD4, SIRAL1, CLNK, IL33, CTSH, DUS2, RNF39, BRD2, IGLV5-39, EXOSC6, TIFA,
IGKV1-39, RALB, OPRK1, DDX1, NAIP, ULBP3, CST9L, ALPK1, NLRP6, CLDN1, SNX4, ADAMDEC1, ADGRE5, TNFSF15, RFPL4AL1, BANK1, CXCL8, OTUD4, TRIM31, GPI, SIN3A, DEFB125, PLCG2, CYBC1, LIG4,
TMEM98, FTH1, PSMD14, BTN3A2, TRIM52, VAV3, TRIM68, HRG, S100A9, CCL16, IL18R1, PKP3, NFE2L2, STOML2, H2BC18, LTB, CD8B2, JCHAIN, TYROBP, TRAV8-4, CFP, TBK1, ZP3, TRBC1, MR1,
IGHV3-49, UBA7, ABHD8, ZDHHC18, PSMB7, JAK2, IGKV2D-29, CXCR1, TAP2, MATR3, PJA2, ZDHHC11B, TRIM41, CD1A, UBQLN1, CLC, IGKV2-30, CD160, PRKRA, CYP11B1, ITGA4, MAPK9, CLEC4A, RAB11FIP2, VAMP2,
C1QC, S100A7, NFKBIA, TRAV8-6, ITPRIPL1, IGHV3-74, LILRA1, ATG5, BTNL10P, BTNL9, KLK5, TRIM48, KRT6A, CFHR5, IGHV2-70D, TRAV27, CLEC4E, CR2, BTN2A3P, KIT, KIR3DL1, IGHV3-35, GRB2, HLA-A, IL12RB2,
TLR2, MARK4, ADAM8, IFI35, GNAQ, AMBP, CXCR6, TRGC2, H2BC9, TLR10, MIR18A, FCGR3A, IRF3, BRD4, PDPK1, PSMD3, PSPC1, DHX58, WDR41, EREG, GSDME, TNFAIP1, TNFSF10, SPRR2A, DHX35,
OTUD5, DEFB131B, LPO, LAMP1, FCRL3, GBP2, DMBT1, JAG1, CCL28, MAP3K14, GPLD1, PRKAR1B, IGHV3-33, PTPN11, TRIM49, CTSW, ADAM15, TRAT1, IGHV3-38, IGKV3-20, WDFY1, CITED1, TRDC, LYPLAL1, KLRF2,
KARS1, HRH2, MYO1G, TRAV14DV4, PDE12, XRCC6, KYNU, KIR3DX1, TIFAB, CRTAM, REG3G, TNF, DEFB107B, CCL11, IGLV11-55, CD300C, FGL1, HLA-G, PPP1R14B, CD83, IL7, TRIM60, SPPL3, DAPK1, IGLV1-44,
C5AR2, IGHA1, DEFB121, PLA2G4A, KIR2DL3, CD38, CLEC4C, ANXA1, IL7R, LAG3, SERINC3, IRAK1, PSMA1, SMURF1, NFAM1, TRIM59, IGKV3D-11, ATP6V0A2, CD1E, TSPAN6, IL18BP, NAGK, GATA3, TLR3, HLA-C,
VSIG4, CCR2, DEFB104B, PSMA5, IL23A, RPS6KB1, ADGRE2, IGLV2-23, WFDC9, MX1, PSMA7, LILRB3, TNFSF13B, USP18, PSMD6, IGKV3D-15, HSP90AA1, IL2, CLEC6A, P2RX7, IL1B, CASP1, PRG4, THEMIS2, ZBTB16,
IGKV1-5, CORO1A, IGKV2-29, BTN2A1, NLRP1, NLRP9, IGLV3-9, SEMA3C, FAS, DEFB128, HLA-DPA1, IGLV3-32, TRIM58, IRGM, RIPK3, PLK2, TYK2, NCR1, DEFB135, IFNGR1, PSMA4, TKFC, DEFB114, S100A12, RFPL4B,
FCRLB, ZAP70, HLA-DRB4, POLR3D, MUL1, CRK, NRROS, BTNL2, TRDV1, TMIGD3, IGLV3-27, XRCC5, KIR2DS2, AIF1, USP20, BLNK, IRF8, PHPT1, ITGAD, LILRB1, IL4, PTGER4, PSMB3, ZDHHC1, TNFSF18,
H2BC3, LBP, IGHV3-13, BTLA, PLEKHA1, IFNL4, BPI, WFDC10A, JMJD1C, IFNA6, ZP4, IFNA7, DHX33, CCL8, C8B, CCL15, PTPRJ, TCF7, IGKV1-27, TRIM56, PARK7, CXCL11, IL1A, TRIL, OGT,
GCSAML, RIPK2, LIMK1, IGLV5-52, CD247, PF4, TRIM51, IGHV1-45, SEMA6D, CD5, KIR3DL3, LYAR, FCRL4, PIK3C3, CYLD, IGLV3-19, LAIR2, PSMB2, CLEC10A, CCDC134, IL17RB, ACKR2, MIR20A, JAK1, TRIM4,
KMT5B, KIR2DL4, IGHV2-70, MILR1, HLA-DRB3, PVRIG, IGLC7, CPT1A, PRG2, KLK7, CCL3L3, BST1, HLA-DPB1, TRIM49D2, KIR2DS3, EP300, RNF135, FFAR2, IFI16, IL1RN, BTN3A3, IFNA5, CARD14, USP44, APPL2,
PSMC1, TRIM38, RSAD2, ZBTB1, ST3GAL1, ZBP1, PRKAR2A, PPARG, HLA-DOA, PDCD1, IRAK4, PGLYRP1, ASGR1, SUPT6H, IGLV10-54, NTS, PIK3CD, IGKV1-6, VPREB3, PYDC2, RNF144A, ARG2, KIR3DL2, CHIT1, ENPP1,
PSMB10, TGFB1, SHFL, HCK, FER, PTPN22, SCIMP, COLEC10, KLRC4, NONO, MIR302A, TANK, PSMC6, SFN, NPLOC4, FCER1G, NCF2, NLRP4, ACKR4, CLEC17A, PLD4, IL27RA, DEFB106A, POLR3F, AKIRIN2,
POU2AF1, CSK, TRIM5, DEFB105B, GAPT, SLPI, RAET1G, MSH6, LAX1, SPN, FGA, DEFB119, HLA-DQB1, CRHR1, PPP2CA, LCP2, GBP6, IGKV1D-12, SAMSN1, SQSTM1, DEFB110, TRIM64, BPIFB1, FCRL2, NR1D1,
CD48, PIK3AP1, APOBEC3G, PRKD2, DEFB124, BMPR1A, ZDHHC12, IGHV4-31, IGKV3D-20, SMCR8, IFNLR1, GZMB, HCST, WNK1, TGFB3, TSLP, RAF1, TNFRSF21, DEFB103B, H2BC11, IRF1, TRIM50, PTPN2, EPHB2, VIP,
RNASE7, DUSP3, MKRN2, TRBC2, IRAK1BP1, IGHG3, IGKV1-17, IGKV2D-24, IGKV2-40, PSME2, CD274, TAB1, POLR3A, MAPK14, BATF, PDE4B, ZDHHC5, IGHV1-58, CALCA, IGLV2-11, FPR2, MYB, GBP5, CCR8, HMSD,
TRAV8-2, GCH1, TFE3, PRSS3, IGHV3-30, NPPB, AIRE, KIR2DL1, PARP14, PAXIP1, FCGR1A, PPBP, CSF3, PTX3, CD3G, MAD2L2, H2BC26, IGHE, MAP2K7, HLA-DRA, IGHV4-34, GNAS, TESPA1, CCL4L2, TRAV8-3,
PRF1, FAM3A, INS, SLC15A4, DDX3X, SOCS5, IGF1R, CMKLR1, PSMD7, CD28, OPA1, ICOSLG, GPR32, GRN, IGLC3, LOXL3, SEMA4A, RAB7B, MIR302E, IGHV3-66, TRIM64C, NFATC2, LILRA3, LY6E, RFX1,
MAPKAPK2, IGHV4-39, CTLA4, ALOX15, CCL2, MSR1, TNFRSF11A, PBLD, DNASE1L3, DHX15, PARP1, LRP1, POLR3B, CH25H, TRIM43B, RNF31, SRC, CYP27B1, TRIM44, TASL, RAP1GAP2, CCL26, GAPDH, RNASE8, CBL,
MAPK3, TRAF2, TRIM3, IGKV3-15, CTSS, IGLV1-47, LRRC14, NLRP3, DEFB134, RARRES2, GPS2, TRAV8-1, RAB44, KIF5B, IFIT1B, HLA-E, CD177, IL37, CLEC12B, PPT1, IGLV3-16, IRAK2, PAK2, TRAFD1, IL12B,
CD22, HSPA1B, FCAR, SNX3, NLRC4, IGKV3-7, RPL13A, RNASE2, SPAG11B, IL25, CD55, GIGYF2, CEP63, DTX4, FAU, IGKV6-21, CD200, CFHR4, NBN, CD300A, NLRC5, ZNF697, SIRT1, HSP90B1, C8A,
SMPD1, IGKV6D-21, IFNL3, GZMA, PARP9, ARID5A, CD40, HLA-DQB2, PPP6C, GNLY, JUNB, ITGB7, BLK, FCGR2A, DEFA1, IFITM1, LRCH4, EIF2B5, KLRD1, SLC18A2, LAMP2, SARM1, GPR33, HLA-DQA1, IGLV3-12,
DEFB1, LGALS9, ADAM17, C5, TRIM49D1, MALT1, LILRB5, C4B, CEBPB, NMBR, PSG9, PRKCD, SETD2, CASP8, RC3H1, SLC15A2, UNC93B1, HLA-F, IGKV1-8, H2BC4, USP50, SLC15A3, PI3, DYSF, LEAP2,
CD79B, TRIM25, CD81, JAK3, LGALS9C, PDCD1LG2, TTLL12, ZDHHC3, ANKRD22, CD14, LAT2, APOA1, TRIM10, SEMA7A, MIR19B1, TMEFF1, IGLC2, SRPK1, CASP6, TRIM8, ABL1, IL2RG, HMCES, DEFA3, PTK2,
CSF2, BAG6, IGKV1D-37, EIF4E2, C8G, CXCL14, STMP1, USP7, CXCL5, IRF7, PSMC4, DEFB127, IFNE, MIR146A, FCGR2B, IL12RB1, HTR2A, DEFB113, RC3H2, TP53, NFKBID, SHLD1, PSMA3, IL24, KMT5C,
UFD1, IL32, SLAMF1, MMP12, LGR4, ZC3H12A, CD1B, RIGI, IL4R, LRRC19, CTSC, PSMA2, RNF125, LILRA4, CLEC12A, MIRLET7B, STAT3, CHGA, TOMM70, CLEC4M, TRAF3IP2, CXCL10, SOS1, IL9R, IGHV3-48,
HTN3, MAP2K6, C1R, LST1, EOMES, HLA-DQA2, IL6, LPXN, STING1, IFNA14, SBNO2, CCRL2, SPPL2B, IFNA10, CD1C, GBP3, CSF1, TEC, SLC11A1, SEMG2, GEM, C9orf72, IFNA21, PLXNA1, PELI2,
IGKV1-9, ERBIN, NFKBIL1, SEC61A1, ARRB2, CD72, TRIM35, DAO, FYB1, IGLC1, GPR151, SFPQ, AKAP1, KIR2DL5A, CD40LG, CCR7, SMAD7, STAT5A, PVR, NOS2, SLAMF6, HLA-DRB1, RELB, CR1, ASGR2,
UBASH3A, SFTPD, MIR708, MIR181B1, GBF1, LCP1, C3, HSPA1A, RGS1, CCL19, YTHDF2, CCL24, ADORA3, MIR19A, CCL1, TNFSF14, SERINC5, PTPRS, PLA2G1B

Exact source: GO:0006955
